comma-shaped body morphogenesis
Canis lupus familiaris, Gene Ontology annotations

The process in which the comma-shaped body is generated and organized. The comma-shaped body is the precursor structure to the S-shaped body that contributes to the morphogenesis of the nephron.

Identifier: GO:0072049
Parent terms: is a anatomical structure morphogenesis; part of nephron morphogenesis
Aspect: biological process
Evidence codes: IEA electronic annotation

Genes annotated directly (2):
- HES5 (hes family bHLH transcription factor 5): involved in, IEA
- LHX1 (LIM homeobox 1): involved in, IEA
